Organism: Drosophila melanogaster
Source: Alliance of Genome Resources curated wild-type expression

Genes expressed here (2):
- CG17646 (uncharacterized protein): (adult stage, in situ reporter) PMID:18395827; (adult stage, in situ reporter); 2 more
- ple (pale): (adult stage, in situ reporter) PMID:25535793; (adult stage, in situ reporter) PMID:25548178

Structure: dopaminergic PAM neuron 12
Dopaminergic PAM neuron whose cell body fiber runs dorsally along the anterior surface of the gamma lobe, with one branch innervating the middle part of the gamma lobe (slice 3) (Tanaka et al., 2008; Aso et al., 2014). Another branch bifurcates on the dorsal surface of the medial lobe (Tanaka et al., 2008), with one fiber having dendritic terminals in the crepine and superior medial protocerebrum behind the medial lobe (Tanaka et al., 2008; Aso et al., 2014). The fiber other turns medially through the border between the gamma and beta' lobes and enters the opposite hemisphere, where it runs horizontally, enter the medial lobe at the border between the gamma and beta' lobes and forms arborization in the middle part of the gamma lobe (slice 3) (Tanaka et al., 2008). There are approximately 11 neurons of this type per hemisphere (Tanaka et al., 2008; Aso et al., 2014; Li et al., 2020).
Identifier: FBbt:00100230
Synonyms: MB-M2 neuron; mushroom body medial lobe arborizing neuron 2; PAM-12; PAM-gamma3; PAM12
Parent terms: is a adult dopaminergic PAM neuron
